Sequestosome-1 p62 (SQSTM1)
Therapeutic Target Database, literature-reported target

Gene: SQSTM1
Synonyms: Ubiquitin-binding protein p62; Sequestosome-1; Phosphotyrosine-independent ligand for the Lck SH2 domain of 62kDa; Phosphotyrosine-independent ligand for the Lck SH2 domain of 62 kDa; OSIL; ORCA; EBIAP; EBI3-associated protein of 60 kDa
Class: Zinc-finger
Function: Functions as a bridge between polyubiquitinated cargo and autophagosomes. Interacts directly with both the cargo to become degraded and an autophagy modifier of the MAP1 LC3 family. Along with WDFY3, involved in the formation and autophagic degradation of cytoplasmic ubiquitin-containing inclusions (p62 bodies, ALIS/aggresome-like induced structures). Along with WDFY3, required to recruit ubiquitinated proteins to PML bodies in the nucleus. May regulate the activation of NFKB1 by TNF-alpha, nerve growth factor (NGF) and interleukin-1. May play a role in titin/TTN downstream signaling in muscle cells. May regulate signaling cascades through ubiquitination. Adapter that mediates the interaction between TRAF6 and CYLD. May be involved in cell differentiation, apoptosis, immune response and regulation of K(+) channels. Involved in endosome organization by retaining vesicles in the perinuclear cloud: following ubiquitination by RNF26, attracts specific vesicle-associated adapters, forming a molecular bridge that restrains cognate vesicles in the perinuclear region and organizes the endosomal pathway for efficient cargo transport. Promotes relocalization of 'Lys-63'-linked ubiquitinated TMEM173/STING to autophagosomes. Autophagy receptor required for selective macroautophagy (aggrephagy).

Drugs by highest clinical status
Preclinical: IMX-942 (regulator (upregulator))
